amyloid-beta formation
Dictyostelium discoideum, Gene Ontology annotations

The generation of amyloid-beta by cleavage of the amyloid precursor protein (APP).

Identifier: GO:0034205
Synonyms: beta-amyloid formation; beta-amyloid polypeptide formation from amyloid precursor protein; beta-amyloid polypeptide formation from APP
Parent terms: is a amyloid precursor protein catabolic process; is a amyloid-beta metabolic process
Aspect: biological process
Evidence codes: IBA biological aspect of ancestor

Genes annotated directly (2):
- psenB (peptidase A22 family protein): involved in, IBA
- psenA (peptidase A22 family protein): involved in, IBA
